Organism: Mus musculus
Source: miEAA, GO Annotations indirect mature

microRNAs (21):
- mmu-miR-1195
- mmu-miR-1199-5p
- mmu-miR-149-5p
- mmu-miR-19b-3p
- mmu-miR-298-5p
- mmu-miR-3089-5p
- mmu-miR-30e-5p
- mmu-miR-324-3p
- mmu-miR-329-3p
- mmu-miR-342-3p
- mmu-miR-3473c
- mmu-miR-362-3p
- mmu-miR-363-5p
- mmu-miR-377-3p
- mmu-miR-425-5p
- mmu-miR-694
- mmu-miR-706
- mmu-miR-707
- mmu-miR-709
- mmu-miR-7b-5p
- mmu-miR-876-5p

microRNA set: phenylalanine transport (GO:0015823)
